N-acetyl-beta-D-glucosaminide beta-(1,3)-galactosyltransferase activity
Gallus gallus, Gene Ontology annotations

Catalysis of the reaction: an N-acetyl-beta-D-glucosaminyl derivative + UDP-alpha-D-galactose = a beta-D-galactosyl-(1->3)-N-acetyl-beta-D-glucosaminyl derivative + H+ + UDP.

Identifier: GO:0008499
Synonyms: UDP-Gal:beta-GlcNAc beta-1,3-galactosyltransferase activity; UDP-galactose beta-N-acetylglucosamine beta-1,3-galactosyltransferase activity; UDP-galactose:beta-N-acetylglucosamine beta-1,3-galactosyltransferase activity
Parent terms: is a UDP-galactosyltransferase activity; is a beta-1,3-galactosyltransferase activity
Aspect: molecular function
Evidence codes: IBA biological aspect of ancestor; IEA electronic annotation

Genes annotated directly (4):
- B3GALNT1 (beta-1,3-N-acetylgalactosaminyltransferase 1): enables, IBA
- B3GALT1 (beta-1,3-galactosyltransferase 1): enables, IBA; IEA
- B3GALT2 (beta-1,3-galactosyltransferase 2): enables, IBA; IEA
- B3GALT5 (beta-1,3-galactosyltransferase 5): enables, IBA
